sperm cytoplasmic droplet
Bos taurus, Gene Ontology annotations

A small amount of cytoplasm surrounded by a cell membrane that is generally retained in spermatozoa after spermiogenesis, when the majority of the cytoplasm is phagocytosed by Sertoli cells to produce what are called residual bodies. Initially, the droplet is located at the neck just behind the head of an elongated spermatid. During epididymal transit, the cytoplasmic droplet migrates caudally to the annulus at the end of the midpiece; the exact position and time varies by species. The cytoplasmic droplet consists of lipids, lipoproteins, RNAs, a variety of hydrolytic enzymes, receptors, ion channels, and Golgi-derived vesicles. The droplet may be involved in regulatory volume loss (RVD) at ejaculation, and in most species, though not in humans, the cytoplasmic droplet is lost at ejaculation. Note that the cytoplasmic droplet is distinct from 'excessive residual cytoplasm' that sometimes remains in epididymal spermatozoa, particularly when spermiogenesis has been disrupted.

Identifier: GO:0097598
Synonyms: sperm residual cytoplasm
Parent terms: is a cytoplasmic vesicle
Aspect: cellular component
Evidence codes: IEA electronic annotation

Genes annotated directly (3):
- ROPN1 (rhophilin associated tail protein 1): located in, IEA
- PITHD1 (PITH domain containing 1): located in, IEA
- IFT172 (intraflagellar transport 172): located in, IEA
